# Abnormal Palatal Rugae Morphology MP:0009652

Organism: Mus musculus
Source: Enrichr library MGI Mammalian Phenotype Level 4 2024
Set type: genes associated with a phenotype
Resource: http://www.informatics.jax.org/

Genes (9):
Eda, Ednrb, Hyal2, Prickle1, Sirt1, Sostdc1, Specc1l, Tbx22, Tmem107
